Relations of Homo sapiens SLC25A51 in MSigDB transcription factor motif sets, through Pathway Commons

SLC25A51 has its expression controlled by DBP; FOXA2; FOXL1; HNF4A; JUN; LEF1; MAFG; MYC; NFE2; NFE2L1; NR2F2; NRF1; POU6F1.